Gene set: NR4A2
Species: Homo sapiens
Database: Harmonizome dataset Pathway Commons Protein-Protein Interactions
Description: nuclear receptor subfamily 4, group A, member 2. This gene encodes a member of the steroid-thyroid hormone-retinoid receptor superfamily. The encoded protein may act as a transcription factor. Mutations in this gene have been associated with disorders related to dopaminergic dysfunction, including Parkinson disease, schizophernia, and manic depression. Misregulation of this gene may be associated with rheumatoid arthritis. Alternatively spliced transcript variants have been described, but their biological validity has not been determined. [provided by RefSeq, Jul 2008] (NCBI Entrez Gene Database, 4929)
Link: http://www.ncbi.nlm.nih.gov/gene/4929
Set type: interacting protein
Association: protein-protein associations from low-throughput or high-throughput protein-protein interaction data
Measurement: association by data aggregation

Genes (31):
- ANP32E (acidic nuclear phosphoprotein 32 family member E)
- BAZ1B (bromodomain adjacent to zinc finger domain 1B)
- CDKN1C (cyclin dependent kinase inhibitor 1C)
- CISD1 (CDGSH iron sulfur domain 1)
- COPS5 (COP9 signalosome subunit 5)
- CREB1 (cAMP responsive element binding protein 1)
- EIF3A (eukaryotic translation initiation factor 3 subunit A)
- ELAVL1 (ELAV like RNA binding protein 1)
- FDX1 (ferredoxin 1)
- GTF2I (general transcription factor IIi)
- NCOR2 (nuclear receptor corepressor 2)
- NDUFS5 (NADH:ubiquinone oxidoreductase subunit S5)
- NEFM (neurofilament medium chain)
- OPA1 (OPA1 mitochondrial dynamin like GTPase)
- PIAS4 (protein inhibitor of activated STAT 4)
- RAN (RAN, member RAS oncogene family)
- RARA (retinoic acid receptor alpha)
- RARB (retinoic acid receptor beta)
- RPS6KA1 (ribosomal protein S6 kinase A1)
- RUNX1 (RUNX family transcription factor 1)
- RXRA (retinoid X receptor alpha)
- RXRB (retinoid X receptor beta)
- SFPQ (splicing factor proline and glutamine rich)
- SIN3A (SIN3 transcription regulator family member A)
- SMARCA2 (SWI/SNF related BAF chromatin remodeling complex subunit ATPase 2)
- SMARCA4 (SWI/SNF related BAF chromatin remodeling complex subunit ATPase 4)
- SUGP2 (SURP and G-patch domain containing 2)
- TCEAL5 (transcription elongation factor A like 5)
- VHL (von Hippel-Lindau tumor suppressor)
- ZCCHC17 (zinc finger CCHC-type containing 17)
- ZNF41 (zinc finger protein 41)
